GO term: regulation of keratinocyte differentiation
Species: Mus musculus
Database: Gene Ontology annotations
Description: Any process that modulates the frequency, rate or extent of keratinocyte differentiation.
Identifier: GO:0045616
Parent terms: is a regulation of epidermal cell differentiation
Regulates: regulates keratinocyte differentiation
Child terms with annotated genes: negative regulation of keratinocyte differentiation (11); positive regulation of keratinocyte differentiation (22)
Aspect: biological process
Evidence codes: IDA direct assay; IEA electronic annotation; IMP mutant phenotype; ISO sequence orthology; ISS sequence or structural similarity

Genes annotated directly (14):
- Grhl1 (grainyhead like transcription factor 1): acts upstream of or within, IMP PMID:24586629
- Krt84 (keratin 84): involved in, IDA PMID:1385239
- Ovol2 (ovo like zinc finger 2): involved in, IEA
- Abca12 (ATP-binding cassette, sub-family A member 12): involved in, IMP PMID:20489143; ISS; IEA; ISO
- Zfp36 (zinc finger protein 36): involved in, ISS; IEA; ISO
- Ovol3 (ovo like zinc finger 3): involved in, IEA
- Cd109 (CD109 antigen): acts upstream of or within, IMP PMID:22490868
- Krt36 (keratin 36): involved in, IDA PMID:1385239
- Rock2 (Rho-associated coiled-coil containing protein kinase 2): involved in, ISO
- Erbin (Erbb2 interacting protein): involved in, ISS; ISO
- Sgpp1 (sphingosine-1-phosphate phosphatase 1): involved in, IMP PMID:23637227
- Rock1 (Rho-associated coiled-coil containing protein kinase 1): involved in, IEA; ISO
- Zfp36l1 (zinc finger protein 36, C3H type-like 1): involved in, ISS; IEA; ISO
- Errfi1 (ERBB receptor feedback inhibitor 1): involved in, IMP PMID:16648858

Further genes annotated to more specific terms (31):
- Trp63 (transformation related protein 63)
- Vdr (vitamin D (1,25-dihydroxyvitamin D3) receptor)
- Msx2 (msh homeobox 2)
- Macroh2a1 (macroH2A.1 histone)
- Krt15 (keratin 15)
- Ncoa3 (nuclear receptor coactivator 3)
- Dsg1c (desmoglein 1 gamma)
- Cops3 (COP9 signalosome subunit 3)
- Pkp1 (plakophilin 1)
- Notch1 (notch 1)
- Dsg1b (desmoglein 1 beta)
- Dsg1a (desmoglein 1 alpha)
- Extl3 (exostosin-like glycosyltransferase 3)
- Etv4 (ets variant 4)
- Cyp27b1 (cytochrome P450, family 27, subfamily b, polypeptide 1)
- Srsf6 (serine and arginine-rich splicing factor 6)
- Macroh2a2 (macroH2A.2 histone)
- Shoc2 (Shoc2, leucine rich repeat scaffold protein)
- Prkch (protein kinase C, eta)
- Alox8 (arachidonate 8-lipoxygenase)
- Foxc1 (forkhead box C1)
- Reg3a (regenerating islet-derived 3 alpha)
- Krt14 (keratin 14)
- Sprr5 (small proline rich protein 5)
- Tgfb2 (transforming growth factor, beta 2)
- Hoxa7 (homeobox A7)
- Med1 (mediator complex subunit 1)
- Reg3g (regenerating islet-derived 3 gamma)
- Sfn (stratifin)
- Dsp (desmoplakin)
- Numa1 (nuclear mitotic apparatus protein 1)
